# PD139496

Organism: Homo sapiens
Source: Probes & Drugs

Targets (4):
- FAAH (fatty acid amide hydrolase): covalent; biochemical pActivity 7.28
- MGLL (monoglyceride lipase): covalent; biochemical pActivity 6.7
- CNR2 (cannabinoid receptor 2): covalent; biochemical pActivity 6.71; cellular pActivity 6.71
- CNR1 (cannabinoid receptor 1): covalent; biochemical pActivity 6.93
